# VRK3 (VRK serine/threonine kinase 3)

Organism: Homo sapiens
Source: KEA3, BioGRID 2021 library
Content: binding partners from BioGRID

Interacting proteins (114):
- CCT2 (chaperonin containing TCP1 subunit 2)
- PARP1 (poly(ADP-ribose) polymerase 1)
- RPS24 (ribosomal protein S24)
- TP53 (tumor protein p53)
- ATXN2 (ataxin 2)
- MOB2 (MOB kinase activator 2)
- SPIN1 (spindlin 1)
- RPL13 (ribosomal protein L13)
- HNRNPK (heterogeneous nuclear ribonucleoprotein K)
- PCYT1A (phosphate cytidylyltransferase 1A, choline)
- PLEKHA4 (pleckstrin homology domain containing A4)
- BANF1 (barrier to autointegration nuclear assembly factor 1)
- RPS15A (ribosomal protein S15a)
- SLC25A6 (solute carrier family 25 member 6)
- YWHAQ (tyrosine 3-monooxygenase/tryptophan 5-monooxygenase activation protein theta)
- AIM2 (absent in melanoma 2)
- SPINDOC (spindlin interactor and repressor of chromatin binding)
- HSPA6 (heat shock protein family A (Hsp70) member 6)
- HNRNPM (heterogeneous nuclear ribonucleoprotein M)
- HSP90AA1 (heat shock protein 90 alpha family class A member 1)
- ALYREF (Aly/REF export factor)
- H3-3A (H3.3 histone A)
- TXNDC5 (thioredoxin domain containing 5)
- KCTD17 (potassium channel tetramerization domain containing 17)
- HSPD1 (heat shock protein family D (Hsp60) member 1)
- HSPA8 (heat shock protein family A (Hsp70) member 8)
- CSNK2B (casein kinase 2 beta)
- NKX2-1 (NK2 homeobox 1)
- MAX (MYC associated transcriptional regulator X)
- CFL1 (cofilin 1)
- RPS18 (ribosomal protein S18)
- RPS20 (ribosomal protein S20)
- HSPA1A (heat shock protein family A (Hsp70) member 1A)
- RPL11 (ribosomal protein L11)
- TUBB (tubulin beta class I)
- NR2E1 (nuclear receptor subfamily 2 group E member 1)
- FOXD3 (forkhead box D3)
- TWF2 (twinfilin actin binding protein 2)
- CMYA5 (cardiomyopathy associated 5)
- BCLAF1 (BCL2 associated transcription factor 1)
- H4C1 (H4 clustered histone 1)
- H1-4 (H1.4 linker histone, cluster member)
- FBXO7 (F-box protein 7)
- CDC37 (cell division cycle 37, HSP90 cochaperone)
- CCT5 (chaperonin containing TCP1 subunit 5)
- PPP1CB (protein phosphatase 1 catalytic subunit beta)
- MYCBP (MYC binding protein)
- CLNS1A (chloride nucleotide-sensitive channel 1A)
- EEF1G (eukaryotic translation elongation factor 1 gamma)
- JARID2 (jumonji and AT-rich interaction domain containing 2)
- HNRNPA1 (heterogeneous nuclear ribonucleoprotein A1)
- H2BC21 (H2B clustered histone 21)
- YTHDF2 (YTH N6-methyladenosine RNA binding protein F2)
- BICD2 (BICD cargo adaptor 2)
- LMTK3 (lemur tail kinase 3)
- FOXP1 (forkhead box P1)
- HSPA4 (heat shock protein family A (Hsp70) member 4)
- RPL14 (ribosomal protein L14)
- CHD7 (chromodomain helicase DNA binding protein 7)
- RPS14 (ribosomal protein S14)
- PSMA4 (proteasome 20S subunit alpha 4)
- RPS10 (ribosomal protein S10)
- DHX15 (DEAH-box helicase 15)
- XRCC6 (X-ray repair cross complementing 6)
- RPS7 (ribosomal protein S7)
- RPL21 (ribosomal protein L21)
- KCTD2 (potassium channel tetramerization domain containing 2)
- RPLP2 (ribosomal protein lateral stalk subunit P2)
- IGHG2 (immunoglobulin heavy constant gamma 2 (G2m marker))
- CCNB1 (cyclin B1)
- RPS17 (ribosomal protein S17)
- HNRNPU (heterogeneous nuclear ribonucleoprotein U)
- CTNNB1 (catenin beta 1)
- PLK1 (polo like kinase 1)
- XRCC5 (X-ray repair cross complementing 5)
- ESR1 (estrogen receptor 1)
- SCAPER (S-phase cyclin A associated protein in the ER)
- HNRNPA2B1 (heterogeneous nuclear ribonucleoprotein A2/B1)
- VRK3 (VRK serine/threonine kinase 3)
- DYNC2LI1 (dynein cytoplasmic 2 light intermediate chain 1)
- RPL18A (ribosomal protein L18a)
- EEF2 (eukaryotic translation elongation factor 2)
- IRF2 (interferon regulatory factor 2)
- SNRPN (small nuclear ribonucleoprotein polypeptide N)
- HNRNPC (heterogeneous nuclear ribonucleoprotein C)
- IFT38 (intraflagellar transport 38)
- TUBA1C (tubulin alpha 1c)
- ZNF524 (zinc finger protein 524)
- TAB1 (TGF-beta activated kinase 1 (MAP3K7) binding protein 1)
- SNRPD1 (small nuclear ribonucleoprotein D1 polypeptide)
- RPL17 (ribosomal protein L17)
- EMD (emerin)
- ACTA1 (actin alpha 1, skeletal muscle)
- NR2C2 (nuclear receptor subfamily 2 group C member 2)
- RPS3A (ribosomal protein S3A)
- RPL12 (ribosomal protein L12)
- TUBB4B (tubulin beta 4B class IVb)
- RPLP1 (ribosomal protein lateral stalk subunit P1)
- VIM (vimentin)
- H2AC14 (H2A clustered histone 14)
- H2BC14 (H2B clustered histone 14)
- PPP1CA (protein phosphatase 1 catalytic subunit alpha)
- NUCLEOLIN (nucleolin multifunctional protein)
- MAP4K1 (mitogen-activated protein kinase kinase kinase kinase 1)
- RPL23A (ribosomal protein L23a)
- PRDX1 (peroxiredoxin 1)
- TCF7L2 (transcription factor 7 like 2)
- TCP1 (t-complex 1)
- CNTRL (centriolin)
- SP4 (Sp4 transcription factor)
- NPM1 (nucleophosmin 1)
- RPL10A (ribosomal protein L10a)
- UBQLN2 (ubiquilin 2)
- HNRNPR (heterogeneous nuclear ribonucleoprotein R)
